Organism: Mus musculus
Source: Alliance of Genome Resources curated wild-type expression
Aspect: anatomical structure

Genes expressed here (26):
- 9230104K21Rik (RIKEN cDNA 9230104K21 gene): (TS23, RNA in situ)
- Bach2 (BTB and CNC homology, basic leucine zipper transcription factor 2): (TS23, RNA in situ)
- Baz2a (bromodomain adjacent to zinc finger domain, 2A): (TS23, RNA in situ)
- Bmp2 (bone morphogenetic protein 2): (TS23, RNA in situ)
- Ccdc86 (coiled-coil domain containing 86): (TS23, RNA in situ)
- Dusp6 (dual specificity phosphatase 6): (TS23, RNA in situ)
- Emx2 (empty spiracles homeobox 2): (TS23, RNA in situ)
- Gm3134 (predicted gene 3134): (TS23, RNA in situ)
- Gpr176 (G protein-coupled receptor 176): (TS23, RNA in situ)
- Hnf1b (HNF1 homeobox B): (TS23, RNA in situ)
- Hoxa10 (homeobox A10): (TS23, RNA in situ)
- Lhx1 (LIM homeobox protein 1): (TS23, RNA in situ)
- Ltbp1 (latent transforming growth factor beta binding protein 1): (TS23, RNA in situ)
- Mecom (MDS1 and EVI1 complex locus): (TS26, RNA in situ)
- Myc (Myc proto-oncogene, bHLH transcription factor): (TS23, RNA in situ)
- Pax8 (paired box 8): (TS23, RNA in situ)
- Pcsk9 (proprotein convertase subtilisin/kexin type 9): (TS26, RNA in situ)
- Pou3f3 (POU domain, class 3, transcription factor 3): (TS23, RNA in situ)
- S100g (S100 calcium binding protein G): (TS27, RNA in situ)
- Sall1 (spalt like transcription factor 1): (TS23, RNA in situ)
- Slc2a9 (solute carrier family 2 (facilitated glucose transporter), member 9): (TS26, RNA in situ)
- Sox9 (SRY (sex determining region Y)-box 9): (TS27, RNA in situ); (TS23, RNA in situ)
- Tes (testin LIM domain protein): (TS23, RNA in situ)
- Tfap2b (transcription factor AP-2 beta): (TS23, RNA in situ)
- Wfdc2 (WAP four-disulfide core domain 2): (TS23, RNA in situ)
- Wnk4 (WNK lysine deficient protein kinase 4): (TS26, RNA in situ)

Structure: renal connecting tubule of s-shaped body
Identifier: EMAPA:27758
Parent terms: part of s-shaped body
